# Regulation of Calcium Ion Import Across Plasma Membrane (GO:1905664)

Organism: Homo sapiens
Source: Enrichr library GO Biological Process 2026
Set type: genes annotated to a Gene Ontology biological process
Resource: http://www.geneontology.org/

Genes (10):
KCNN4, AKAP5, FYN, PRNP, GRM6, PPP3CC, PPP3R1, PPP3R2, PPP3CB, PPP3CA
